Organism: Homo sapiens
Source: Harmonizome dataset HMDB Metabolites of Enzymes
Set type: metabolite
Association: protein-metabolite associations by manual literature curation
Measurement: association by literature curation

Genes (34):
APOA1, APOA4, APOA5, APOB, APOC3, APOE, CD36, CEL, CES1, CETP, CPT1A, CPT1B, CPT2, DGAT1, DGAT2, LIPA, LIPC, LIPE, LIPF, LIPG, LPL, MGLL, MOGAT1, MOGAT2, MOGAT3,
MTTP, P4HB, PLB1, PNLIP, PNLIPRP1, PNLIPRP2, PNPLA3, PNPLA4, SLC27A1

Set: TG(22:5(4Z,7Z,10Z,13Z,16Z)/16:0/22:6(4Z,7Z,10Z,13Z,16Z,19Z))
Link: http://www.hmdb.ca/metabolites/HMDB54931
